DrugBank Drug Targets
Organism: Homo sapiens
Source: Harmonizome
Sets of proteins targeted by drugs by manual literature curation

METAP2 (N'-(2s,3r)-3-Amino-4-Cyclohexyl-2-Hydroxy-Butano-N-(4-Methylphenyl)Hydrazide)
CTSD (5-AMINO-6-CYCLOHEXYL-4-HYDROXY-2-ISOBUTYL-HEXANOIC ACID)
PYGM (N-Benzoyl-N'-Beta-D-Glucopyranosyl Urea)
FABP4 (Carbazole Butanoic Acid)
CCNA2 (N-cyclopropyl-4-pyrazolo[1,5-b]pyridazin-3-ylpyrimidin-2-amine)
AKR1B1 (2-(CARBOXYMETHYL)-1-OXO-1,2-DIHYDRONAPHTHO[1,2-D]ISOTHIAZOLE-4-CARBOXYLIC ACID 3,3-DIOXIDE; A naphthothiazole that has formula C14H9NO7S. (Chemical Entities of Biological Interest Ontology, CHEBI_43502))
SRC (1-cyclopentyl-3-(1H-pyrrolo[2,3-b]pyridin-5-yl)-1H-pyrazolo[3,4-d]pyrimidin-4-amine; A pyrrolopyridine that has formula C17H17N7. (Chemical Entities of Biological Interest Ontology, CHEBI_50915))
CA2 ((4-sulfamoyl-phenyl)-thiocarbamic acid O-(2-thiophen-3-yl-ethyl) ester)
AANAT (Coa-S-Acetyl Tryptamine)
PYGM (4-{2-[(3-Nitrobenzoyl)Amino]Phenoxy}Phthalic Acid)
KDR (N-(CYCLOPROPYLMETHYL)-4-(METHYLOXY)-3-({5-[3-(3-PYRIDINYL)PHENYL]-1,3-OXAZOL-2-YL}AMINO)BENZENESULFONAMIDE)
AASS (N-(5-Amino-5-Carboxypentyl)Glutamic Acid)
PTPN1 (4-BROMO-3-(CARBOXYMETHOXY)-5-PHENYLTHIOPHENE-2-CARBOXYLIC ACID)
ARG1 (2(S)-Amino-6-Boronohexanoic Acid)
CTSS ((1R)-2-[(CYANOMETHYL)AMINO]-1-({[2-(DIFLUOROMETHOXY)BENZYL]SULFONYL}METHYL)-2-OXOETHYL MORPHOLINE-4-CARBOXYLATE; A morpholine that has formula C18H21F2N3O7S. (Chemical Entities of Biological Interest Ontology, CHEBI_44189))
TGFBR1 (4-(3-Pyridin-2-Yl-1h-Pyrazol-4-Yl)Quinoline)
KDR (3-(2-aminoquinazolin-6-yl)-4-methyl-1-[3-(trifluoromethyl)phenyl]pyridin-2(1H)-one)
AKR1D1 (5-beta-DIHYDROTESTOSTERONE; A 3-hydroxy steroid that has formula C19H30O2. (Chemical Entities of Biological Interest Ontology, CHEBI_2150))
F2, PIN1, YARS1 (Beta-(2-Naphthyl)-Alanine)
ESR1, NCOA2 (4-[(1S,2S,5S,9R)-5-(HYDROXYMETHYL)-8,9-DIMETHYL-3-OXABICYCLO[3.3.1]NON-7-EN-2-YL]PHENOL)
CCNA2 (4-{5-[(Z)-(2-IMINO-4-OXO-1,3-THIAZOLIDIN-5-YLIDENE)METHYL]FURAN-2-YL}BENZOIC ACID; A thiazolidinone that has formula C15H10N2O4S. (Chemical Entities of Biological Interest Ontology, CHEBI_41325))
MAPK14 (4-[5-[2-(1-Phenyl-Ethylamino)-Pyrimidin-4-Yl]-1-Methyl-4-(3-Trifluoromethylphenyl)-1h-Imidazol-2-Yl]-Piperidine; A piperidinylimidazole that has formula C28H29F3N6. (Chemical Entities of Biological Interest Ontology, CHEBI_39490))
ESR1 (2-Phenyl-1-[4-(2-Piperidin-1-Yl-Ethoxy)-Phenyl]-1,2,3,4-Tetrahydro-Isoquinolin-6-Ol)
IGHG1 (Alpha-L-Fucose; A L-fucopyranose having alpha-configuration at the anomeric centre. (Chemical Entities of Biological Interest Ontology, CHEBI_42548))
PPP2CA, PPP2R1A, PPP2R5C ((2S,3S,4E,6E,8S,9S)-3-amino-9-methoxy-2,6,8-trimethyl-10-phenyldeca-4,6-dienoic acid)
DPP4 ((S)-2-[(R)-3-amino-4-(2-fluorophenyl)butyryl]-1,2,3,4-tetrahydroisoquinoline-3-carboxamide; An isoquinoline that has formula C20H22FN3O2. (Chemical Entities of Biological Interest Ontology, CHEBI_39484))
ABL1 (N-[4-Methyl-3-[[4-(3-Pyridinyl)-2-Pyrimidinyl]Amino]Phenyl]-3-Pyridinecarboxamide; A pyrimidylpyridine that has formula C22H18N6O. (Chemical Entities of Biological Interest Ontology, CHEBI_45090))
HSP90AA1 (5-(5-CHLORO-2,4-DIHYDROXYPHENYL)-N-ETHYL-4-(4-METHOXYPHENYL)-1H-PYRAZOLE-3-CARBOXAMIDE)
PTPN1 (5-(3-{3-[3-HYDROXY-2-(METHOXYCARBONYL)PHENOXY]PROPENYL}PHENYL)-4-(HYDROXYMETHYL)ISOXAZOLE-3-CARBOXYLIC ACID)
MAPK10 (2-{4-[(4-imidazo[1,2-a]pyridin-3-ylpyrimidin-2-yl)amino]piperidin-1-yl}-N-methylacetamide)
